GO term: somite rostral/caudal axis specification
Species: Danio rerio
Database: Gene Ontology annotations
Description: The establishment, maintenance and elaboration of the rostro-caudal axis of a somite, prior to the morphological formation of a somite boundary.
Identifier: GO:0032525
Synonyms: somite rostrocaudal axis specification
Parent terms: is a embryonic axis specification; is a anterior/posterior axis specification; part of somitogenesis
Aspect: biological process
Evidence codes: IGI genetic interaction; IMP mutant phenotype; ISS sequence or structural similarity

Genes annotated directly (4):
- ripply1 (ripply transcriptional repressor 1): involved in, IMP PMID:16326386
- rap1b (RAP1B, member of RAS oncogene family): acts upstream of or within, IGI with ZFIN:ZDB-GENO-100512-2, ZFIN:ZDB-MRPHLNO-070519-3 PMID:23192979; IGI with ZFIN:ZDB-GENO-100512-3, ZFIN:ZDB-MRPHLNO-070519-3 PMID:23192979
- foxh1 (forkhead box H1): acts upstream of or within, IMP PMID:21637786
- ripply2 (ripply transcriptional repressor 2): involved in, ISS
